Organism: Drosophila melanogaster
Source: Gene Ontology annotations
Aspect: molecular function
Evidence codes: IBA biological aspect of ancestor; IDA direct assay; IMP mutant phenotype

Genes annotated directly (3):
- Slip1 (SLo interacting protein 1): enables, IDA PMID:9502797
- Hk (Hyperkinetic): enables, IMP PMID:8968587; IBA
- Dpp10 (Dipeptidyl peptidase 10): enables, IDA PMID:27198182

Genes annotated directly: enables, IBA (4):
CG4928 CG2121 CG3078 Shab

Further genes annotated to more specific terms (2):
- Wnk (Wnk kinase)
- qvr (quiver)

GO term: potassium channel regulator activity
Binds to and modulates the activity of a potassium channel.
Identifier: GO:0015459
Synonyms: potassium channel gating activity
Parent terms: is a ion channel regulator activity
Child terms with annotated genes: potassium channel inhibitor activity (1); potassium channel activator activity (2)
